autism spectura disorder
Homo sapiens, Enrichr library Enrichr Users Contributed Lists 2020

Set type: gene lists contributed by users
Resource: https://maayanlab.cloud/Enrichr

Genes (98):
ACTN2 ADAMTS5 AGO4 AKAP5 ALK ANK2 CACNA1A CAPZB CDC6 CFB COL12A1 COL1A2 COL28A1 CX3CL1 CXCL1 CXCL2 CXCL3 CYP19A1 DLGAP1 DNAJC6 DTNA EDNRA EHMT2 EPAS1 ESR1
FCGR1A FCGR1BP FGF2 FN1 FZD7 GABRA5 GABRG3 GHR GHRH GLRB GNAL GNAS GNG4 GRIA2 GRIN2A HRG IBSP IGFBP1 IL17A IL5 ITGB1 KALRN KIF4A KIF4B KITLG
LDB3 LIF MAP1B MMP11 MOG NEBL NFIB NLGN1 NR2C1 NR2F2 NR5A1 NR5A2 NT5E OPRD1 OSBPL1A PARVA PAX7 PBX1 PCDH11X PCDH11Y PEG3 PLD1 POMC PRRX1 PTK7
RASGRF1 RBFOX3 RGS7 RYR2 S100B SASH1 SCARB1 SERPINB3 SERPINB4 SLC2A1 TBX5 TFRC TGM2 TIMP3 TLN1 TMOD2 TNXA TNXB TRPC1 TTN UBE3A VWF YKT6
